# Epop (elongin BC and polycomb repressive complex 2 associated protein)

Organism: Mus musculus
Source: TransmiR v3, ChIP-seq

Level 1: binding at a predicted promoter (45):
mmu-mir-101c mmu-mir-12185 mmu-mir-12187 mmu-mir-12188 mmu-mir-12191 mmu-mir-12192 mmu-mir-12197 mmu-mir-12202 mmu-mir-130c mmu-mir-139 mmu-mir-155 mmu-mir-17 mmu-mir-18a mmu-mir-1932 mmu-mir-1942 mmu-mir-1945 mmu-mir-196a-1 mmu-mir-19a mmu-mir-19b-1 mmu-mir-20a mmu-mir-26a-2 mmu-mir-3086 mmu-mir-3473c mmu-mir-455 mmu-mir-484
mmu-mir-5101 mmu-mir-5113 mmu-mir-5119 mmu-mir-5130 mmu-mir-5133 mmu-mir-5136 mmu-mir-546 mmu-mir-5615-1 mmu-mir-5627 mmu-mir-5710 mmu-mir-6236 mmu-mir-6546 mmu-mir-6930 mmu-mir-6939 mmu-mir-6948 mmu-mir-704 mmu-mir-7049 mmu-mir-7073 mmu-mir-8114 mmu-mir-92a-1

Level 2: binding at a promoter supported by high-throughput data (115):
mmu-mir-496a, mmu-mir-101b, mmu-mir-3066, mmu-mir-3064, mmu-mir-3076, mmu-mir-127, mmu-let-7c-2, mmu-mir-335, mmu-mir-758, mmu-mir-668, mmu-mir-6966, mmu-mir-543, mmu-mir-299a, mmu-mir-409, mmu-mir-380, mmu-mir-376a, mmu-mir-433, mmu-mir-706, mmu-mir-1906-1, mmu-mir-434, mmu-mir-541, mmu-mir-7663, mmu-mir-6945, mmu-mir-425, mmu-mir-6905,
mmu-mir-7082, mmu-mir-7674, mmu-mir-207, mmu-mir-412, mmu-mir-292a, mmu-mir-423, mmu-mir-7026, mmu-mir-6901, mmu-mir-147, mmu-mir-539, mmu-let-7b, mmu-mir-3473d, mmu-mir-697, mmu-mir-770, mmu-mir-487b, mmu-mir-673, mmu-mir-667, mmu-mir-411, mmu-mir-124-3, mmu-mir-370, mmu-mir-485, mmu-mir-7086, mmu-mir-377, mmu-mir-320, mmu-mir-6407,
mmu-mir-295, mmu-mir-3070-2, mmu-mir-1193, mmu-mir-291a, mmu-mir-7652, mmu-mir-494, mmu-mir-453, mmu-mir-369, mmu-mir-154, mmu-mir-136, mmu-mir-666, mmu-mir-381, mmu-mir-341, mmu-mir-191, mmu-mir-294, mmu-mir-544, mmu-mir-679, mmu-mir-5122, mmu-mir-193a, mmu-mir-376c, mmu-mir-6898, mmu-mir-382, mmu-mir-7661, mmu-mir-329, mmu-mir-654,
mmu-mir-7089, mmu-mir-7057, mmu-mir-7650, mmu-mir-134, mmu-mir-290a, mmu-mir-379, mmu-mir-376b, mmu-mir-3070-1, mmu-mir-6403, mmu-mir-495, mmu-mir-7116, mmu-mir-293, mmu-mir-1188, mmu-mir-6910, mmu-mir-692-2, mmu-mir-410, mmu-mir-1197, mmu-mir-692-3, mmu-mir-6951, mmu-mir-1957a, mmu-mir-291b, mmu-mir-8104, mmu-mir-493, mmu-mir-7081, mmu-mir-7090,
mmu-mir-7079, mmu-mir-9769, mmu-mir-337, mmu-mir-3072, mmu-mir-3535, mmu-mir-1938, mmu-mir-107, mmu-mir-540, mmu-mir-323, mmu-mir-300, mmu-mir-432, mmu-mir-665, mmu-mir-431, mmu-mir-882, mmu-mir-7069
